CMP-N-acetylneuraminate monooxygenase activity
Homo sapiens, Gene Ontology annotations

Catalysis of the reaction: CMP-N-acetyl-beta-neuraminate + 2 Fe(II)-[cytochrome b5] + 2 H+ + O2 = CMP-N-glycoloyl-beta-neuraminate + 2 Fe(III)-[cytochrome b5] + H2O.

Identifier: GO:0030338
Synonyms: CMP-N-acetylneuraminic acid hydroxylase activity
Parent terms: is a oxidoreductase activity, acting on paired donors, with incorporation or reduction of molecular oxygen, another compound as one donor, and incorporation of one atom of oxygen
Aspect: molecular function
Evidence codes: IBA biological aspect of ancestor; NAS non-traceable author statement

Genes annotated directly (1):
- CMAHP (cytidine monophospho-N-acetylneuraminic acid hydroxylase, pseudogene): enables, IBA

Shown not to apply (1):
- CMAHP : enables, NAS PMID:19890979; NAS PMID:9751737
